Gene set: Serpin domain
Species: Homo sapiens
Database: Harmonizome dataset InterPro Predicted Protein Domain Annotations
Link: https://www.ebi.ac.uk/interpro/entry/IPR023796
Set type: protein domain
Association: protein-protein domain associations by sequence similarity to domain signatures
Measurement: association by computational motif search

Genes (36):
- AGT (angiotensinogen)
- HMSD (histocompatibility minor serpin domain containing)
- SERPINA1 (serpin family A member 1)
- SERPINA10 (serpin family A member 10)
- SERPINA11 (serpin family A member 11)
- SERPINA12 (serpin family A member 12)
- SERPINA3 (serpin family A member 3)
- SERPINA4 (serpin family A member 4)
- SERPINA5 (serpin family A member 5)
- SERPINA6 (serpin family A member 6)
- SERPINA7 (serpin family A member 7)
- SERPINA9 (serpin family A member 9)
- SERPINB1 (serpin family B member 1)
- SERPINB10 (serpin family B member 10)
- SERPINB11 (serpin family B member 11)
- SERPINB12 (serpin family B member 12)
- SERPINB13 (serpin family B member 13)
- SERPINB2 (serpin family B member 2)
- SERPINB3 (serpin family B member 3)
- SERPINB4 (serpin family B member 4)
- SERPINB5 (serpin family B member 5)
- SERPINB6 (serpin family B member 6)
- SERPINB7 (serpin family B member 7)
- SERPINB8 (serpin family B member 8)
- SERPINB9 (serpin family B member 9)
- SERPINC1 (serpin family C member 1)
- SERPIND1 (serpin family D member 1)
- SERPINE1 (serpin family E member 1)
- SERPINE2 (serpin family E member 2)
- SERPINE3 (serpin family E member 3)
- SERPINF1 (serpin family F member 1)
- SERPINF2 (serpin family F member 2)
- SERPING1 (serpin family G member 1)
- SERPINH1 (serpin family H member 1)
- SERPINI1 (serpin family I member 1)
- SERPINI2 (serpin family I member 2)
